Organism: Homo sapiens
Source: PathWhiz, Enrichment Map gene sets

Genes (8):
ACAA2 ACADL ACADS ACAT1 ACSS3 ECHS1 HADH HSD17B10

Pathway: Short-Chain 3-Hydroxyacyl-CoA Dehydrogenase Deficiency (SCHAD)
Identifier: PW000544
